Organism: Homo sapiens
Source: ChEA3 tissue library, upper GI
Content: genes co-expressed with the factor in samples of this tissue

Co-expressed genes (300):
ADAM20, GJA5, RP1-37E16.12, AC007875.2, SPNS1, NOL12, AC098826.5, SMIM35, RSU1P3, NBPF1, SLCO5A1, RP4-631H13.6, RP11-23J9.7, TTN, C1QTNF3-AMACR, ORM1, RP11-141C7.2, FGL1, CR848007.2, FAM25G, AC243587.1, HMGN2P5, RP4-614O4.11, BMS1P7, MYH7,
SERTM2, C8B, RNY4P13, MYBPC1, ANKRD18CP, NUS1P2, CACNA1S, TMSB4XP6, RP11-403F21.4, RP11-100G15.12, PGBD4P3, RP11-848G14.2, ADAM21, ANKRD20A17P, TRGV4, OR5BK1P, OOSP1, AP005242.1, CH17-478G19.2, MT1DP, GPR79P, RP11-1036E20.7, CYP4A26P, RP11-369J21.13, RP11-885B4.2,
RBMY2BP, RP11-84A14.6, RP5-1173I20.1, RP11-1221G12.2, PRSS51, DDIT4L, RP11-69H7.2, CTD-2285G11.1, RP11-403I13.9, RP11-303G3.6, ACOT6, HHATL, RP11-58C22.1, AQP2, RP11-702H23.2, PDZK1P1, RP11-274B21.13, C5orf67, ULK4P2, CTD-2313N18.7, AC007272.3, RBMY2CP, RBMY2DP, RP11-141C7.5, RP11-132M7.2,
PPP1R2P1, DEFB109B, CTD-2547E10.6, CPO, AC114737.3, XXBAC-BPG32J3.20, OR8T1P, PRR13P1, IGKJ2, KRT18P60, TRGV2, PCBP2P1, TSSK1B, TRGV1, RP11-193F5.4, AC096579.13, IGKJ1, ENPP7P4, AC010642.2, ANTXRLP1, TUBA3E, TRIM17, SAA4, RP11-23J9.6, SIGLEC22P,
SLC25A51, CLDN34, TRBV27, PFN1P10, AC018804.6, MED28P7, OR52V1P, UBE2L2, GS1-259H13.13, RP11-690I21.3, MRPS6P2, AL450992.6, RP11-96A1.4, WHR1B, DPPA2P4, OR6E1P, NBPF5P, SAA2-SAA4, NUP210P3, RP11-645C24.4, AC003958.1, KRT41P, KRT18P7, STRIP1, RP11-15B24.3,
RP3-511B24.5, IDSP1, FRG2KP, RP11-392E22.5, AC131097.4, AC004381.8, RP11-231I13.2, RP11-403P17.5, RP11-404P21.9, IFITM4P, BP-2171C21.2, GRIFIN, HAPSTR1, RP11-495P10.10, REG3G, KRTAP5-2, HPD, AC010547.9, AC092835.2, RP11-236F9.2, CYP19A1, ADH1A, IGKJ4, LDC1P, IGHGP,
CYP4F25P, RP1-172N19.1, SNX18P26, AC027682.1, OR5BT1P, OR2C3, PARP4P3, ANTXRL, UBE2L4, AGAP13P, TSSK2, RP11-402G3.3, IMPA1P1, C3orf85, HCG22, RP11-73B2.6, OR7E28P, PDZK1, RP11-157L3.6, RP11-55J15.2, EIF4BP2, UMOD, RP11-119F19.4, AP002884.2, OR6F1,
HSD3BP5, RBMY2AP, OR1H1P, BMS1P3, RP11-65N13.6, RP11-119D9.4, AC007389.1, IGKV1D-33, RPL23AP1, MYOT, GCSHP3, PKD1L3, RP11-50E11.2, XXBAC-BPG181B23.6, CASP8AP2, NBPF7P, DRC11L, SYT14P1, TPBGL, SFTA3, TRGV5, RNF2P1, RP11-262H14.11, VWFP1, MRPL35P3,
CTC-250P20.2, RP13-228J13.10, CLSTN2, AC144568.4, RP11-192N10.2, YTHDF3, CATSPERZ, SPTLC1P1, RPL29P23, CSPG4P13, FAM25BP, KRT37, MT1CP, OR10AB1P, AC073464.7, ST3GAL1P1, SIGLEC6, BMS1P21, DPYS, SCAMP1, ZNF705EP, RP11-613H2.1, CYP2G1P, ENPP7P3, AF001550.9,
RP11-402G3.5, SPDYE18, FAM90A12, TUBA3D, RP11-474N8.9, DUXAP8, AKR1C8, RP13-210D15.9, KCNK4, AC012501.3, CDRT15, AC055876.1, MAGEB17, HMGN2P35, UBE2Q2P11, RP11-403I13.4, BLID, LDHAL6B, RP11-343C2.7, OR52H2P, PRAC2, RP11-618P13.1, RP11-12A20.11, HNRNPA1P7, NRN1L,
RP11-119J18.1, DUXAP9, AC068279.3, RP6-24A23.6, RP3-465N24.5, RBBP4P2, PPP1R2P2, RP11-506K19.1, RP11-440I14.4, FAM91A3P, RPSAP65, RP13-210D15.4, NBEAP3, RP11-184J23.2, ZP3RP, IGHE, RAB40AL, SPATA20P1, BPIFB9P, CEACAM20, AL365273.1, CTD-2575K13.6, LRRC37A15P, UOX, FAM187B2P,
AC093724.2, VENTXP6, CALML3, HMGN2P27, OR5BA1P, RPL23AP51, NLRP3P1, TRGV3, RP11-343C2.9, CTD-2007N20.1, KLF17P2, RP1-172H20.4, UGT2B27P, RP11-723O4.3, HSFY2, RP11-508N22.9, PRSS44P, SLC25A24P1, SLC6A21P, XX-FW81066F1.2, RP11-81A22.5, IGKJ3, BP-2189O9.2, RP11-346M5.1, PPP1R2

Transcription factor: CREB1 (cAMP responsive element binding protein 1)
